# tRNA thio-modification

Organism: Macaca mulatta
Source: Gene Ontology annotations
Aspect: biological process
Evidence codes: IEA electronic annotation

The addition a sulfur atom to a nucleotide in a tRNA molecule.

Genes annotated directly: involved in, IEA (4):
CTU1, CTU2, MOCS3, URM1

Further genes annotated to more specific terms (2):
- MPST (mercaptopyruvate sulfurtransferase)
- TRMU (tRNA mitochondrial 2-thiouridylase)

Identifier: GO:0034227
Synonyms: tRNA thiolation
Parent terms: is a tRNA modification
Child terms with annotated genes: tRNA wobble position uridine thiolation (6); mitochondrial tRNA thio-modification (1)
